Disease: congenital lactase deficiency
Species: Xenopus laevis
Database: Alliance of Genome Resources disease annotations
Description: A carbohydrate metabolic disorder characterized by watery diarrhea in infants fed with breast milk or other lactose-containing formulas that has material basis in homozygous or compound heterozygous mutation in LCT on chromosome 2q21.3.
Identifier: DOID:0111646
Synonyms: CLD; congenital alactasia; congenital alactasia syndrome; congenital lactose intolerance; congenital lactose malabsorption; disaccharide Intolerance II
Parent terms: is a autosomal recessive disease; is a physical disorder; is a carbohydrate metabolic disorder
Evidence codes: IEA electronic annotation

Associated genes (1):
- lct.2.L (lactase, gene 2 L homeolog): implicated via orthology, IEA based on LCT (Hsa)
